Organism: Homo sapiens
Source: Human Phenotype Ontology gene annotations

Genes with this phenotype in their diseases (26):
- AMMECR1 (AMMECR nuclear protein 1): midface hypoplasia, hearing impairment, elliptocytosis, and nephrocalcinosis (OMIM:300990, 1/2)
- ARID2 (AT-rich interaction domain 2): Coffin-Siris syndrome 6 (OMIM:617808)
- BMPR1A (bone morphogenetic protein receptor type 1A): Juvenile polyposis of infancy (ORPHA:79076, frequent)
- CAMTA1 (calmodulin binding transcription activator 1): Non-progressive cerebellar ataxia with intellectual disability (ORPHA:314647, very rare); cerebellar dysfunction with variable cognitive and behavioral abnormalities (OMIM:614756, 1/11)
- FLNA (filamin A): FG Syndrome 2 (OMIM:300321)
- FMR1 (fragile X messenger ribonucleoprotein 1): Fragile X syndrome (ORPHA:908, frequent); fragile X syndrome (OMIM:300624, 3/13)
- GNB2 (G protein subunit beta 2): neurodevelopmental disorder with hypotonia and dysmorphic facies (OMIM:619503, 1/12)
- HS6ST2 (heparan sulfate 6-O-sulfotransferase 2): Paganini-Miozzo syndrome (OMIM:301025, 2/2)
- LEMD2 (LEM domain nuclear envelope protein 2): Marbach-Rustad progeroid syndrome (OMIM:619322, 1/2)
- LMX1B (LIM homeobox transcription factor 1 beta): 9q33.3q34.11 microdeletion syndrome (ORPHA:495818, very frequent)
- MEIS2 (Meis homeobox 2): cardiac malformation, cleft lip/palate, microcephaly, and digital anomalies (OMIM:600987)
- ODC1 (ornithine decarboxylase 1): Global developmental delay-alopecia-macrocephaly-facial dysmorphism-structural brain anomalies syndrome (ORPHA:544488, frequent)
- PDE4D (phosphodiesterase 4D): PDE4D haploinsufficiency syndrome (ORPHA:439822, occasional)
- POU4F1 (POU class 4 homeobox 1): Non-progressive cerebellar ataxia with intellectual disability (ORPHA:314647, very rare)
- PTEN (phosphatase and tensin homolog): Juvenile polyposis of infancy (ORPHA:79076, frequent)
- RNF125 (ring finger protein 125): Tenorio syndrome (OMIM:616260, 2/6)
- SPOP (speckle type BTB/POZ protein): Nabais Sa-de Vries Syndrome, Type 2 (OMIM:618829, 3/5)
- SRC (SRC proto-oncogene, non-receptor tyrosine kinase): thrombocytopenia 6 (OMIM:616937)
- STRADA (STE20 related adaptor alpha): polyhydramnios, megalencephaly, and symptomatic epilepsy (OMIM:611087, 16/16)
- STXBP1 (syntaxin binding protein 1): 9q33.3q34.11 microdeletion syndrome (ORPHA:495818, very frequent)
- SUMF1 (sulfatase modifying factor 1): mucosulfatidosis (OMIM:272200)
- TAOK1 (TAO kinase 1): developmental delay with or without intellectual impairment or behavioral abnormalities (OMIM:619575, 2/8)
- TMLHE (trimethyllysine hydroxylase, epsilon): epsilon-trimethyllysine hydroxylase deficiency (OMIM:300872, 1/2)
- TOE1 (target of EGR1, exonuclease): pontocerebellar hypoplasia type 7 (OMIM:614969, 1/13)
- UNC45A (unc-45 myosin chaperone A): osteootohepatoenteric syndrome (OMIM:619377, 1/4)
- VPS33A (VPS33A core subunit of CORVET and HOPS complexes): mucopolysaccharidosis-plus syndrome (OMIM:617303, 1/2)

Phenotype: Large forehead
Identifier: HP:0002003
Synonyms: Increased size of forehead; Increased size of frontal region of face
Parent terms: is a Abnormal forehead morphology
